vagal
Homo sapiens, Harmonizome dataset GeneRIF Biological Term Annotations

Set type: biological term
Association: gene-biological term associations from literature-supported statements describing functions of genes
Measurement: association by literature curation

Genes (11):
- GNB3 (G protein subunit beta 3)
- SLC6A4 (solute carrier family 6 member 4)
- TRPV1 (transient receptor potential cation channel subfamily V member 1)
- GHRL (ghrelin and obestatin prepropeptide)
- NPFF (neuropeptide FF-amide peptide precursor)
- BDKRB1 (bradykinin receptor B1)
- BDNF (brain derived neurotrophic factor)
- FOS (Fos proto-oncogene, AP-1 transcription factor subunit)
- TRPA1 (transient receptor potential cation channel subfamily A member 1)
- CHRM3 (cholinergic receptor muscarinic 3)
- CRH (corticotropin releasing hormone)
